Gene list: TG(14:0/14:1(9Z)/20:2n6)
Species: Homo sapiens
Database: Harmonizome dataset HMDB Metabolites of Enzymes
Link: http://www.hmdb.ca/metabolites/HMDB42288
Set type: metabolite
Association: protein-metabolite associations by manual literature curation
Measurement: association by literature curation

Genes (34):
- MOGAT1 (monoacylglycerol O-acyltransferase 1)
- SLC27A1 (solute carrier family 27 member 1)
- LIPG (lipase G, endothelial type)
- PNPLA3 (patatin like domain 3, 1-acylglycerol-3-phosphate O-acyltransferase)
- LIPA (lipase A, lysosomal acid type)
- PNLIP (pancreatic lipase)
- PNLIPRP2 (pancreatic lipase related protein 2 (gene/pseudogene))
- APOA4 (apolipoprotein A4)
- LIPE (lipase E, hormone sensitive type)
- CD36 (CD36 molecule (CD36 blood group))
- APOA1 (apolipoprotein A1)
- APOC3 (apolipoprotein C3)
- CES1 (carboxylesterase 1)
- APOA5 (apolipoprotein A5)
- MOGAT3 (monoacylglycerol O-acyltransferase 3)
- CPT2 (carnitine palmitoyltransferase 2)
- MOGAT2 (monoacylglycerol O-acyltransferase 2)
- DGAT1 (diacylglycerol O-acyltransferase 1)
- CPT1A (carnitine palmitoyltransferase 1A)
- CETP (cholesteryl ester transfer protein)
- LIPC (lipase C, hepatic type)
- PLB1 (phospholipase B1)
- P4HB (prolyl 4-hydroxylase subunit beta)
- APOE (apolipoprotein E)
- LIPF (lipase F, gastric type)
- LPL (lipoprotein lipase)
- PNPLA4 (patatin like domain 4, phospholipase and triacylglycerol lipase)
- MTTP (microsomal triglyceride transfer protein)
- PNLIPRP1 (pancreatic lipase related protein 1)
- MGLL (monoglyceride lipase)
- APOB (apolipoprotein B)
- CEL (carboxyl ester lipase)
- CPT1B (carnitine palmitoyltransferase 1B)
- DGAT2 (diacylglycerol O-acyltransferase 2)
